Organism: Mus musculus
Source: DIANA-TarBase v9

Targets supported by HITS-CLIP (3):
- Lif (leukemia inhibitory factor)
- Prkar2a (protein kinase, cAMP dependent regulatory, type II alpha)
- Rpa2 (replication protein A2)

microRNA: mmu-miR-6929-5p
